Organism: Caenorhabditis elegans
Source: WormEnrichr library GO Biological Process GeneRIF Predicted zscore
Set type: genes predicted for the term from their co-expression with genes already linked to it

Genes (200):
aap-1, alg-5, ani-1, apc-1, apc-17, apr-1, ari-1.4, aspm-1, athp-2, B0205.9, bath-2, bath-30, bath-34, bath-42, bltp-2, brf-1, C08F8.3, C08H9.16, C13G5.2, C27D8.4, C28A5.1, C32D5.10, C49F5.6, C50B6.3, C50E3.5,
C50F2.2, ccep-97, cdc-25.1, cdk-1, cdl-1, ced-4, ced-9, cfp-1, citk-2, cpb-3, crml-1, cyk-4, daf-18, dcap-2, dnj-5, dom-3, drsh-1, dsb-2, dscc-1, dsh-2, duo-3, dut-1, efl-1, emb-5, ergo-1,
eri-1, F10E9.3, F12F6.1, F23D12.2, F26A1.1, F26G1.1, F40F8.11, F41G3.6, F46B6.5, F48A11.4, F55A11.4, F56D2.2, fbxa-206, fcd-2, fem-3, fsn-1, gei-14, gfl-1, gld-3, gldr-2, glp-1, gon-14, gon-4, gsox-1, H04D03.2,
har-2, hcp-1, hcp-6, him-1, him-17, hira-1, hpr-17, hrpk-2, hsr-9, icp-1, ifet-1, ints-7, isw-1, jhdm-1, jmjd-2, K09E3.7, kin-18, lag-1, lex-1, lin-35, lin-54, mbtr-1, mcm-10, mcm-3, mcm-4,
mcm-7, meg-1, meg-2, meg-3, meg-4, mes-1, mes-4, met-2, mex-5, mex-6, mig-5, mip-2, mre-11, mut-7, mys-1, nasp-2, nefr-1, nfi-1, npp-10, npp-15, npp-21, npp-3, npp-8, orc-1, orc-4,
pash-1, patr-1, pgap-1, picc-1, pig-1, plk-1, pold-1, pole-1, prp-8, R09A8.2, R119.1, rbbp-5, rcor-1, rif-1.1, rmh-1, rpb-3, scc-1, secs-1, set-21, set-24, sgo-1, sin-3, ska-1, smc-3, smc-4,
smc-5, smc-6, smgl-2, sna-2, snpc-1.2, snpc-1.4, snpc-4, spn-4, spr-5, srgp-1, ssup-72, sumv-1, sun-1, supr-1, sur-2, swsn-7, T09B9.1, T16G12.6, T24D1.2, T26A5.6, tbg-1, tbp-1, tcab-1, tftc-3, tim-1,
top-2, trcs-2, trr-1, ubr-5, ulp-1, ulp-2, unc-59, unc-71, usp-46, vps-39, W03C9.2, wdr-83, wee-1.3, xpo-1, Y106G6H.6, Y119C1A.1, Y24F12A.1, Y50D4A.1, Y50D4C.6, ythc-2, ZC53.1, zen-4, zif-1, ztf-1, ztf-8

Gene set: histone modification (GO:0016570)
